Organism: Drosophila melanogaster
Source: FlyBase phenotype annotations (phenotypic class, or the anatomical structure affected)

Genes whose perturbation gives this phenotype (9):
- r (rudimentary): r<hd1> PMID:18820471
- Wnk (Wnk kinase): Wnk<MB06499> (somatic clone) PMID:23797875; Wnk<ex22> (somatic clone) PMID:23797875
- pcm (pacman): pcm<5> (cold sensitive) PMID:18547166
- mir-9a (mir-9a stem loop): mir-9a<E39> PMID:19944676; mir-9a<E39> (somatic clone) PMID:19944676; mir-9a<J22> PMID:19944676; 1 more
- sens (senseless): sens<Ly-1> PMID:19944676
- N (Notch): N<264-39> PMID:16682530
- sd (scalloped): sd<SG29.1> PMID:22745315
- ap (apterous): ap<blt> (heat sensitive) PMID:25840432
- Bx (Beadex): Bx<1> PMID:19944676

Further genes annotated to more specific terms (13):
da, Ubx, Dipr, Gart, ci, En(en)eg-1, tws, sax, en, Gug, Delta, Pfas, sbb

Phenotype: posterior wing margin
Wing margin of the posterior compartment of the wing.
Identifier: FBbt:00027001
Parent terms: is a section of wing margin
Child terms with annotated genes: trichome of the posterior wing margin (15)
